Organism: Xenopus tropicalis
Source: Alliance of Genome Resources disease annotations
Evidence codes: IEA electronic annotation

Associated genes (1):
- nr0b1 (nuclear receptor subfamily 0 group B member 1): implicated via orthology, IEA based on NR0B1 (Hsa), Nr0b1 (Mmu)

Disease: X-linked adrenal hypoplasia congenita
An adrenal cortical hypofunction that is characterized by a reduction in adrenal gland function resulting from incomplete development of the adrenal cortex and has material basis in the nuclear receptor NR0B1 (DAX1) gene.
Identifier: DOID:0080156
Synonyms: adrenal hypoplasia congenita; AHC; AHCH; AHC WITH HHG; AHC with isolated gonadotropin deficiency; AHX
Parent terms: is a X-linked recessive disease; is a adrenal cortical hypofunction; is a Adrenal Insufficiency
